Organism: Homo sapiens
Source: Harmonizome dataset HPO Gene-Disease Associations
Set type: phenotype
Association: gene-phenotype associations by mapping disease genes to disease phenotypes
Measurement: association by data aggregation

Genes (10):
- BCS1L (BCS1 ubiquinol-cytochrome c reductase complex chaperone)
- CDH3 (cadherin 3)
- DSG4 (desmoglein 4)
- FOXE1 (forkhead box E1)
- HR (HR lysine demethylase and nuclear receptor corepressor)
- KRT85 (keratin 85)
- NECTIN1 (nectin cell adhesion molecule 1)
- NECTIN4 (nectin cell adhesion molecule 4)
- ST14 (ST14 transmembrane serine protease matriptase)
- WRN (WRN RecQ like helicase)

Set: pili torti
Pili (from Latin pilus, hair) torti (from Latin tortus, twisted) refers to short and brittle hairs that appear flattened and twisted when viewed through a microscope. (Human Phenotype Ontology, HP_0003777)
Link: http://compbio.charite.de/hpoweb/showterm?id=HP:0003777
